# Mmb_332, allen brain

Organism: Homo sapiens
Source: Human Reference Atlas ASCT+B tables
Organ: allen brain
References: Siletti, Kimberly et al. 2022. "Transcriptomic diversity of cell types across the adult human brain." bioRxiv. https://doi.org/10.1101/2022.10.12.511898; https://doi.org/10.1101/2022.10.12.511898

Gene markers (4):
- MYO1B (myosin IB)
- ONECUT2 (one cut homeobox 2)
- FRMPD2 (FERM and PDZ domain containing 2)
- SIM1 (SIM bHLH transcription factor 1)

Located in: hypothalamus
